# autoimmune polyendocrine syndrome type 2

Organism: Danio rerio
Source: Alliance of Genome Resources disease annotations
Evidence codes: IEA electronic annotation

An autoimmune polyendocrine syndrome that is characterized by abnormal functioning of the immune system that causes auto-reactivity against endocrine organs. It is more heterogeneous and has not been linked to one gene.

Associated genes (9):
- mhc2dgb (major histocompatibility complex class II DGB gene): implicated via orthology, IEA based on HLA-DQB1 (Hsa), HLA-DRB1 (Hsa)
- mhc2dbb (major histocompatibility complex class II DBB gene): implicated via orthology, IEA based on HLA-DQB1 (Hsa), HLA-DRB1 (Hsa)
- zgc:123107 (zgc:123107): implicated via orthology, IEA based on HLA-DQA1 (Hsa)
- mhc2d8.45b1 (major histocompatibility complex class II d8.45b1): implicated via orthology, IEA based on HLA-DQB1 (Hsa), HLA-DRB1 (Hsa)
- mhc2dga (major histocompatibility complex class II DGA gene): implicated via orthology, IEA based on HLA-DQA1 (Hsa)
- si:busm1-194e12.8 (si:busm1-194e12.8): implicated via orthology, IEA based on HLA-DQA1 (Hsa)
- mhc2daa (major histocompatibility complex class II DAA gene): implicated via orthology, IEA based on HLA-DQA1 (Hsa)
- mhc2dcb (major histocompatibility complex class II DCB gene): implicated via orthology, IEA based on HLA-DQB1 (Hsa), HLA-DRB1 (Hsa)
- mhc2dab (major histocompatibility complex class II DAB gene): implicated via orthology, IEA based on HLA-DQB1 (Hsa), HLA-DRB1 (Hsa)

Identifier: DOID:0050168
Synonyms: APS2; autoimmune polyendocrine syndrome type II; autoimmune polyglandular syndrome type II; multiple endocrine deficiency syndrome, type 2; polyglandular autoimmune syndrome, type 2; polyglandular deficiency syndrome, type 2
Parent terms: is a autoimmune polyendocrine syndrome
